# intimamedia

Organism: Homo sapiens
Source: Harmonizome dataset GeneRIF Biological Term Annotations
Set type: biological term
Association: gene-biological term associations from literature-supported statements describing functions of genes
Measurement: association by literature curation

Genes (75):
ACE, ADD1, ADH1C, ADIPOQ, AGER, AGT, ALB, AMPD1, APOA1, APOB, APOE, BCAR1, CCL2, CCR5, CD14, CFDP1, CPB2, CRP, CX3CL1, CX3CR1, CXCL16, CXCR6, CYBA, CYP11B2, CYP7A1,
DKK1, EDN1, ESR2, F3, F7, GCKR, GGT1, GHRL, GPX1, ICAM1, ID3, IDO1, IGF1, IGFBP3, IL17A, IL18, IL6ST, ITLN1, LCAT, LDLR, LEP, LEPQTL1, LPA, MAOA, MBL2,
MIR29A, MPO, MTHFR, MTTP, NOS3, PAPPA, PON1, PPARG, PRKCH, RBP4, RCBTB1, RGS2, RYR3, SAA1, SELE, SOST, TIMP1, TLR2, TLR4, TMEM170A, TNF, USF1, VEGFA, VKORC1, VWF
